Phenotype: endoplasmic reticulum symmetry variant early emb
Species: Caenorhabditis elegans
Database: WormBase phenotype annotations
Description: Any variation in the normally asymmetric distribution of the endoplasmic reticulum during cell divisions of the early embryo. The endoplasmic reticulum (ER) is an irregular network of membranes, that occurs in the cytoplasm, and forms a complex meshwork of tubular channels. The ER has two forms, rough (or granular), with ribosomes adhering to the outer surface, and smooth (with no ribosomes attached).
Identifier: WBPhenotype:0001881
Parent terms: is a endoplasmic reticulum morphology variant

Genes whose perturbation gives this phenotype (3):
- nmy-2 (Myosin-11): (RNAi) WBPaper00025163
- par-3 (PDZ domain-containing protein;Partitioning defective protein 3): (RNAi) WBPaper00025163
- par-6 (Partitioning defective protein 6): (RNAi) WBPaper00025163
